Organism: Rattus norvegicus
Source: miEAA, GO Annotations indirect mature

microRNAs (14):
- rno-miR-29c-3p
- rno-miR-29a-3p
- rno-miR-140-5p
- rno-miR-182
- rno-miR-200a-3p
- rno-miR-93-5p
- rno-miR-7b
- rno-miR-145-5p
- rno-miR-134-5p
- rno-miR-7a-5p
- rno-miR-9a-5p
- rno-miR-34a-5p
- rno-miR-29b-3p
- rno-miR-138-5p

microRNA set: mitochondrion organization (GO:0007005)
